Gene set: amblyopia
Species: Homo sapiens
Database: Harmonizome dataset DISEASES Text-mining Gene-Disease Association Evidence Scores
Set type: disease
Association: gene-disease associations from automated text-mining of biomedical literature
Measurement: association by text-mining

Genes (122):
PTCH1, A1CF, DSE, DPT, FBXO7, LAMTOR3, DDT, SIRPA, KIF21A, ROBO3, FOXL2, OR2B2, PHOX2A, SECTM1, KRT12, CYCS, AXL, CDH15, CDK13, VSX1, EMG1, PDLIM1, ABCG4, IFITM2, HLA-DMA,
WDFY2, MBD5, DTNA, SACK1H, CHN1, POU2F1, LCA5, NBPF1, RTN4R, GRM6, BDNF, WDHD1, TUBGCP4, PAX6, GPR17, CRYBB1, RDH12, GRIN2A, CTNNBIP1, GAD1, GPHN, TES, CTRC, CSAD, TULP1,
LINGO1, TPBG, PLCH2, SDCBP, MFRP, POLK, KRT3, GCNT2, INTS11, RS1, GADD45G, THEM4, FGFR2, AIPL1, GRIN2B, LONP1, NF2, NDUFB9, RPGRIP1, PPT1, BMP2K, FBLIM1, GABRB3, HOXA1, OTX2,
LST1, FES, MERTK, HNMT, COL4A1, HPS1, CEP290, DAND5, SIX3, GREM2, IMPDH1, LMX1B, CHD7, PER1, SNRPN, GUCY2D, KCNAB2, PTH1R, FOLR1, SALL4, CRB1, A1BG, TKT, NF1, GRM1,
CRX, TCN2, BEST1, ABCC6, RPGR, FTO, GALT, IDS, OR10T2, GPANK1, LYVE1, RPE65, HSD11B2, FOS, IKBKG, NPHS2, FOXP2, DIABLO, OAT, CADM1, ATP7B, LDLR
